complement activation, classical pathway
Xenopus tropicalis, Gene Ontology annotations

Any process involved in the activation of any of the steps of the classical pathway of the complement cascade which allows for the direct killing of microbes, the disposal of immune complexes, and the regulation of other immune processes.

Identifier: GO:0006958
Synonyms: complement cascade, classical pathway
Parent terms: is a complement activation; part of humoral immune response mediated by circulating immunoglobulin
Aspect: biological process
Evidence codes: IBA biological aspect of ancestor

Genes annotated directly (2):
- LOC100135349: involved in, IBA
- XB5734592 (uncharacterized XB5734592): involved in, IBA
